# xanthinuria

Organism: Rattus norvegicus
Source: Alliance of Genome Resources disease annotations
Evidence codes: IEA electronic annotation

A purine-pyrimidine metabolic disorder characterized by deficiency of xanthine oxidase, resulting in excretion of large amounts of xanthine in the urine and the formation of xanthine stones.

Associated genes (5):
- Xdh (xanthine dehydrogenase): implicated via orthology, IEA based on ry (Dme)
- Aox3 (aldehyde oxidase 3): implicated via orthology, IEA based on ry (Dme)
- Aox2 (aldehyde oxidase 2): implicated via orthology, IEA based on ry (Dme)
- Aox1 (aldehyde oxidase 1): implicated via orthology, IEA based on ry (Dme)
- Aox4 (aldehyde oxidase 4): implicated via orthology, IEA based on ry (Dme)

Further genes annotated to more specific terms (1):
Mocos

Identifier: DOID:0060236
Synonyms: classic xanthinuria; deficiency of xanthine oxidase; hereditary xanthinuria; xanthine dehydrogenase deficiency; xanthine oxidase deficiency; XDH deficiency
Parent terms: is a autosomal recessive disease; is a purine-pyrimidine metabolic disorder
Child terms with annotated genes: xanthinuria type I (1); xanthinuria type II (1)
